Organism: Homo sapiens
Source: Human Phenotype Ontology gene annotations

Genes with this phenotype in their diseases (1):
- NOG (noggin): Stapes Ankylosis with Broad Thumbs and Toes (OMIM:184460, very frequent)

Phenotype: Congenital stapes ankylosis
A form of stapes ankylosis with congenital onset.
Identifier: HP:0007943
Parent terms: is a Stapes ankylosis
